Structure: cerebellum vermis lobule III
Species: Mus musculus
Database: Alliance of Genome Resources curated wild-type expression
Identifier: EMAPA:35227
Parent terms: is a cerebellum vermis lobule
Aspect: anatomical structure

Genes expressed here (8):
- Calb1 (calbindin 1): (TS28, immunohistochemistry) PMID:38251865
- Fgf10 (fibroblast growth factor 10): (TS28, RNA in situ) PMID:19544582
- Pcdh10 (protocadherin 10): (TS28, knock-in reporter) PMID:28542916
- Cdkn1b (cyclin dependent kinase inhibitor 1B): (TS28, immunohistochemistry) PMID:25288019
- Aldoc (aldolase C, fructose-bisphosphate): (TS28, immunohistochemistry) PMID:23780826
- Fgf3 (fibroblast growth factor 3): (TS27, RNA in situ) PMID:19544582; (TS28, RNA in situ) PMID:19544582
- Acp2 (acid phosphatase 2, lysosomal): (TS28, immunohistochemistry) PMID:23780826
- Cntn1 (contactin 1): (TS28, immunohistochemistry) PMID:25820347; (TS27, immunohistochemistry) PMID:25820347
